Organism: Homo sapiens
Source: Harmonizome
Gene-disease associations sourced from curated repositories, GWAS catalogues, animal models and the scientific literature

## Non-24 Hour Sleep-Wake Disorder
Genes: AANAT, BHLHE40, CRY1, NFIL3, RORC

## Abnormal Peripheral Myelination
An abnormality of the myelination of motor and sensory peripheral nerves. These are axons for motor nerves and dendrites for sensory nerves in the strict anatomic sense. (Human Phenotype Ontology, HP_0003130)
Genes: DHH, ERCC6

## Cervical Glandular Intraepithelial Neoplasia
Genes: EZR, HSPB1, HSPB2, HSPB3

## Hereditary Myopathy With Early Respiratory Failure
Genes: FN1, TTN

## Sick Sinus Syndrome 2, Autosomal Dominant
Genes: HCN4

## Tumour Compression
Genes: CNTN3

## Pseudomembranous Colitis
Genes: ACAD8, DEFA6, REG1A

## Recurrent Cerebral Hemorrhage
Recurrent bleeding into the parenchyma of the brain. (Human Phenotype Ontology, HP_0004968)
Genes: APP

## Skin Adhesion
Genes: ECM1, LAMB3

## Mucoepidermoid Carcinoma, High Grade
Genes: CRTC1, MAML2

## Conjunctivitis, Acute Hemorrhagic
Genes: CCDC88A

## Primary Acquired Melanosis
Genes: BRAF, EZH2, KIT

## Aspergillosis, Susceptibility To
Genes: CLEC1A

## Autosomal Recessive Emery-Dreifuss Muscular Dystrophy
Genes: EMD, LMNA, SYNE1, SYNE2, TMEM43

## Secondary Malignant Neoplasm Of Heart
Genes: MDM2

## Opium Use
Genes: OPRM1

## Tinea Of Perianal Region
Genes: COX8A, DEFB104A, DEFB104B, DEFB4A, DEFB4B

## Hereditary Clubbing
Genes: HPGD, SLCO2A1

## Juvenile-Onset Vitelliform Macular Dystrophy
Genes: BEST1, IMPG1, IMPG2, PRPH2

## Cerebral Arterial Aneurysm
Genes: ALB

## Rheumatoid Arthritis Of Ankle
Genes: TNF

## L-Ferritin Deficiency, Autosomal Recessive
Genes: FTL

## Dicarboxylicaminoaciduria
Genes: SLC1A1, SPATA6L

## Logopenic Progressive Aphasia
Logopenic progressive aphasia (lv-PPA) is a form of primary progressive aphasia (PPA; see this term), characterized by impaired single-word retrieval and naming and impaired repetition with spared single-word comprehension and object knowledge. (Orphanet Rare Disease Ontology, Orphanet_250831)
Genes: FLVCR1, GRN, LPA, TARDBP

## Inclusion Body Myopathy, Autosomal Dominant
Genes: MYH2, VCP

## Lower Respiratory Tract Inflammation
Genes: CXCL10

## Ophthalmoplegia, Progressive Supranuclear
Genes: EIF2AK3, MAPT, MOBP, SRSF2, STX6, TRA2B

## Adult Papillary Meningioma
Genes: GFAP

## Bullous Systemic Lupus Erythematosus
Genes: MATN1

## Neoplasm Of Body Of Uterus
Genes: CD59


Collection: DisGeNET Gene-Disease Associations
